GO term: nerve maturation
Species: Rattus norvegicus
Database: Gene Ontology annotations
Description: A developmental process, independent of morphogenetic (shape) change, that is required for a nerve to attain its fully functional state.
Identifier: GO:0021682
Parent terms: is a anatomical structure maturation; part of nerve development
Child terms with annotated genes: cranial nerve maturation (3)
Aspect: biological process
Evidence codes: IEA electronic annotation; ISO sequence orthology

Genes annotated directly (1):
- Dag1 (dystroglycan 1): involved in, IEA; ISO

Further genes annotated to more specific terms (3):
- Cngb1 (cyclic nucleotide gated channel subunit beta 1)
- Npr2 (natriuretic peptide receptor 2)
- Slc24a4 (solute carrier family 24 member 4)
